Organism: Schizosaccharomyces pombe
Source: PomBase single-locus phenotype annotations

Genes whose perturbation gives this phenotype (205):
- aal1: aal1delta (deletion, cell growth assay) PMID:34984977
- abp2: abp2delta (deletion, cell viability assay) PMID:34984977
- acb1: acb1delta (deletion, cell growth assay) PMID:37787768
- ank1: ank1delta (deletion, cell viability assay) PMID:34984977
- aps2: aps2delta (deletion, cell growth assay) PMID:34984977
- arf6 (ADP-ribosylation factor-like protein Arf6): arf6delta (deletion, cell growth assay) PMID:37787768
- arg5: arg5delta (deletion, cell growth assay) PMID:37787768
- ash2: ash2delta (deletion, cell growth assay) PMID:37787768
- asl1: asl1delta (deletion, cell growth assay) PMID:37787768
- atf1: atf1delta (deletion, cell growth assay) PMID:37787768
- atg24: atg24delta (deletion, cell growth assay) PMID:37787768
- atp2: atp2delta (deletion, cell growth assay) PMID:37787768
- atp4: atp4delta (deletion, cell growth assay) PMID:37787768
- atp7: atp7delta (deletion, cell growth assay) PMID:37787768
- bot1: bot1delta (deletion, cell viability assay) PMID:34984977
- brl2 (histone H2B-K119 ubiquitin ligase complex (HULC) subunit, ubiquitin-protein ligase E3 Brl2): brl2delta (deletion, cell growth assay) PMID:37787768
- bxi1: bxi1delta (deletion, cell growth assay) PMID:37787768
- caf1: caf1delta (deletion, cell growth assay) PMID:37787768
- cap1: cap1delta (deletion, cell growth assay) PMID:37787768
- cgs2: cgs2delta (deletion, cell growth assay) PMID:37787768
- cid12: cid12delta (deletion, cell growth assay) PMID:37787768
- cox5: cox5delta (deletion, cell growth assay) PMID:37787768
- cpc2: cpc2delta (deletion, cell growth assay) PMID:37787768
- cti1: cti1delta (deletion, cell growth assay) PMID:37787768
- cyc3: cyc3delta (deletion, cell growth assay) PMID:37787768
- dad1: dad1delta (deletion, cell growth assay) PMID:37787768
- dbl2: dbl2delta (deletion, cell growth assay) PMID:37787768
- dcd1: dcd1delta (deletion, cell growth assay) PMID:37787768
- dpe2: dpe2delta (deletion, cell growth assay) PMID:34984977
- dri1: dri1delta (deletion, cell viability assay) PMID:34984977
- dsc1: dsc1delta (deletion, cell growth assay) PMID:37787768
- dsc2: dsc2delta (deletion, cell growth assay) PMID:37787768
- dsc3: dsc3delta (deletion, cell growth assay) PMID:37787768
- dsc4 (DSC E3 ubiquitin ligase complex subunit Dsc4): dsc4delta (deletion, cell growth assay) PMID:37787768
- dss1: dss1delta (deletion, cell growth assay) PMID:37787768
- duf8901: duf8901delta (deletion, cell growth assay) PMID:37787768
- ecm33: ecm33delta (deletion, cell growth assay) PMID:37787768
- efc25: efc25delta (deletion, cell growth assay) PMID:37787768
- eng1: eng1delta (deletion, cell growth assay) PMID:37787768
- est1 (telomerase regulator Est1): est1delta (deletion, cell growth assay) PMID:37787768
- fkh2: fkh2delta (deletion, cell growth assay) PMID:37787768
- flx1: flx1delta (deletion, cell growth assay) PMID:37787768
- gap1 (GTPase-activating protein Gap1): gap1delta (deletion, cell growth assay) PMID:37787768
- ght5: ght5delta (deletion, cell growth assay) PMID:37787768
- git1: git1delta (deletion, cell growth assay) PMID:37787768
- git3: git3delta (deletion, cell growth assay) PMID:37787768
- gpa2: gpa2delta (deletion, cell growth assay) PMID:37787768
- hbs1: hbs1delta (deletion, cell growth assay) PMID:37787768
- hhp1: hhp1delta (deletion, cell growth assay) PMID:37787768
- hpz2: hpz2delta (deletion, cell growth assay) PMID:37787768
- hry1: hry1delta (deletion, cell growth assay) PMID:37787768
- hsp3103: hsp3103delta (deletion, cell growth assay) PMID:34984977
- ipk1: ipk1delta (deletion, cell growth assay) PMID:37787768
- ips1: ips1delta (deletion, cell growth assay) PMID:37787768
- ker1 (DNA-directed RNA polymerase I complex subunit Ker1): ker1delta (deletion, cell growth assay) PMID:37787768
- loz1: loz1delta (deletion, cell growth assay) PMID:37787768
- ltv1 (ribosome biogenesis protein Ltv1): ltv1delta (deletion, cell growth assay) PMID:37787768
- med13: med13delta (deletion, cell growth assay) PMID:37787768
- mek1 (meiosis-specific serine/threonine protein kinase): mek1delta (deletion, cell growth assay) PMID:37787768
- meu22: meu22delta (deletion, cell growth assay) PMID:37787768
- meu7: meu7delta (deletion, cell growth assay) PMID:37787768
- mga2: mga2delta (deletion, cell growth assay) PMID:37787768
- mib1: mib1delta (deletion, cell growth assay) PMID:34984977
- mmb1: mmb1delta (deletion, cell growth assay) PMID:37787768
- mpr1: mpr1delta (deletion, cell growth assay) PMID:37787768
- mrh5: mrh5delta (deletion, cell growth assay) PMID:37787768
- mti2: mti2delta (deletion, cell growth assay) PMID:37787768
- mug62: mug62delta (deletion, cell growth assay) PMID:37787768
- mus7 (DNA repair protein Mus7/Mms22): mus7delta (deletion, cell growth assay) PMID:37787768
- myp2: myp2delta (deletion, cell growth assay) PMID:37787768
- nab2: nab2delta (deletion, cell growth assay) PMID:37787768
- nop52: nop52delta (deletion, cell growth assay) PMID:37787768
- nrl1: nrl1delta (deletion, cell growth assay) PMID:37787768
- nrm1: nrm1delta (deletion, cell growth assay) PMID:37787768
- nup37: nup37delta (deletion, cell growth assay) PMID:37787768
- nup61: nup61delta (deletion, cell growth assay) PMID:37787768
- oga1: oga1delta (deletion, cell viability assay) PMID:34984977
- omt3: omt3+ (wild_type, Overexpression, cell growth assay) PMID:34984977
- par1: par1delta (deletion, cell growth assay) PMID:34984977
- pfd4: pfd4delta (deletion, cell growth assay) PMID:37787768
- pht1: pht1delta (deletion, cell viability assay) PMID:34984977
- pka1: pka1delta (deletion, cell growth assay) PMID:37787768
- pku80: pku80delta (deletion, cell growth assay) PMID:37787768
- pnk1: pnk1delta (deletion, cell growth assay) PMID:37787768
- pof14 (F-box protein Pof14): pof14delta (deletion, cell growth assay) PMID:37787768
- ppr1: ppr1delta (deletion, cell growth assay) PMID:37787768
- prl12: prl12+ (wild_type, Overexpression, cell growth assay) PMID:34984977
- prl46: prl46+ (wild_type, Overexpression, cell growth assay) PMID:34984977
- pro1: pro1delta (deletion, cell growth assay) PMID:37787768
- ptc2: ptc2delta (deletion, cell growth assay) PMID:37787768
- pvg2: pvg2delta (deletion, cell growth assay) PMID:37787768
- pvg3: pvg3delta (deletion, cell growth assay) PMID:37787768
- pvg5: pvg5delta (deletion, cell growth assay) PMID:37787768
- pxr1: pxr1delta (deletion, cell growth assay) PMID:37787768
- rad50 (DNA repair protein Rad50): rad50delta (deletion, cell growth assay) PMID:37787768
- rad57: rad57delta (deletion, cell growth assay) PMID:37787768
- rbd2: rbd2delta (deletion, cell growth assay) PMID:37787768
- red1: red1delta (deletion, cell growth assay) PMID:37787768
- rex1: rex1delta (deletion, cell growth assay) PMID:37787768
- rgp1: rgp1delta (deletion, cell growth assay) PMID:37787768
- rho2: rho2delta (deletion, cell growth assay) PMID:37787768
- ric1: ric1delta (deletion, cell growth assay) PMID:37787768
- rpa12: rpa12delta (deletion, cell growth assay) PMID:37787768
- rpl1102: rpl1102delta (deletion, cell growth assay) PMID:37787768
- rpl15: rpl15delta (deletion, cell growth assay) PMID:37787768
- rpl1502: rpl1502delta (deletion, cell growth assay) PMID:37787768
- rpl1801 (60S ribosomal protein L18): rpl1801delta (deletion, cell growth assay) PMID:37787768
- rpl2002: rpl2002delta (deletion, cell growth assay) PMID:37787768
- rpl2702: rpl2702delta (deletion, cell growth assay) PMID:37787768
- rpl2802: rpl2802delta (deletion, cell growth assay) PMID:37787768
- rpl3601: rpl3601delta (deletion, cell growth assay) PMID:37787768
- rpl3702: rpl3702delta (deletion, cell growth assay) PMID:37787768
- rpl3703: rpl3703delta (deletion, cell growth assay) PMID:37787768
- rpl39: rpl39delta (deletion, cell growth assay) PMID:37787768
- rpl4301: rpl4301delta (deletion, cell growth assay) PMID:37787768
- rpl4302: rpl4302delta (deletion, cell growth assay) PMID:37787768
- rpl702: rpl702delta (deletion, cell growth assay) PMID:37787768
- rpl901: rpl901delta (deletion, cell growth assay) PMID:37787768
- rpp101: rpp101delta (deletion, cell growth assay) PMID:37787768
- rpp102: rpp102delta (deletion, cell growth assay) PMID:37787768
- rpp103: rpp103delta (deletion, cell growth assay) PMID:37787768
- rpp201: rpp201delta (deletion, cell growth assay) PMID:37787768
- rps001 (40S ribosomal protein uS2): rps001delta (deletion, cell growth assay) PMID:37787768
- rps1101: rps1101delta (deletion, cell growth assay) PMID:37787768
- rps1102: rps1102delta (deletion, cell growth assay) PMID:37787768
- rps1201: rps1201delta (deletion, cell growth assay) PMID:37787768
- rps1502 (40S ribosomal protein uS19): rps1502delta (deletion, cell growth assay) PMID:37787768
- rps1701: rps1701delta (deletion, cell growth assay) PMID:37787768
- rps1702: rps1702delta (deletion, cell growth assay) PMID:37787768
- rps23: rps23delta (deletion, cell growth assay) PMID:37787768
- rps2601: rps2601delta (deletion, cell growth assay) PMID:37787768
- rps401: rps401delta (deletion, cell growth assay) PMID:37787768
- rps402: rps402delta (deletion, cell growth assay) PMID:37787768
- rps403: rps403delta (deletion, cell growth assay) PMID:37787768
- rps502: rps502delta (deletion, cell growth assay) PMID:37787768
- rps801 (40S ribosomal protein eS8): rps801delta (deletion, cell growth assay) PMID:37787768
- rst2: rst2delta (deletion, cell growth assay) PMID:34984977
- rud3: rud3delta (deletion, cell growth assay) PMID:37787768
- sal3: sal3delta (deletion, cell growth assay) PMID:37787768
- sck2: sck2delta (deletion, cell growth assay) PMID:34984977
- sdg1: sdg1delta (deletion, cell growth assay) PMID:37787768
- sec28: sec28delta (deletion, cell growth assay) PMID:37787768
- sep1: sep1delta (deletion, cell growth assay) PMID:37787768
- sft1: sft1delta (deletion, cell growth assay) PMID:37787768
- sim3: sim3delta (deletion, cell growth assay) PMID:37787768
- ski2: ski2delta (deletion, cell growth assay) PMID:37787768
- snd1: snd1delta (deletion, cell growth assay) PMID:37787768
- sol1 (SWI/SNF complex subunit Sol1): sol1delta (deletion, cell growth assay) PMID:37787768
- spf1: spf1delta (deletion, cell growth assay) PMID:37787768
- spn4: spn4delta (deletion, cell growth assay) PMID:37787768
- SPOM_SPAC1039.08 (serine acetyltransferase): soa1delta (deletion, cell growth assay) PMID:37787768
- SPOM_SPAC1F12.10C: SPAC1F12.10cdelta (deletion, cell growth assay) PMID:37787768
- SPOM_SPAC23H3.04: SPAC23H3.04delta (deletion, cell growth assay) PMID:37787768
- SPOM_SPAC607.02C: SPAC607.02cdelta (deletion, cell growth assay) PMID:37787768
- SPOM_SPAP8A3.07C: aro3delta (deletion, cell growth assay) PMID:37787768
- SPOM_SPBC1703.13C: mir1delta (deletion, cell growth assay) PMID:37787768
- SPOM_SPBC17A3.05C: SPBC17A3.05cdelta (deletion, cell growth assay) PMID:37787768
- SPOM_SPBC56F2.05C: SPBC56F2.05cdelta (deletion, cell growth assay) PMID:37787768
- SPOM_SPCC18.17C: hsm3delta (deletion, cell growth assay) PMID:37787768
- SPOM_SPCC24B10.18: SPCC24B10.18delta (deletion, cell growth assay) PMID:34984977
- SPOM_SPCC63.06: wdr89delta (deletion, cell growth assay) PMID:34984977; wdr89delta (deletion, cell growth assay) PMID:37787768
- SPOM_SPNCRNA.1039: SPNCRNA.1039+ (wild_type, Overexpression, cell growth assay) PMID:34984977
- SPOM_SPNCRNA.1064: SPNCRNA.1064+ (wild_type, Overexpression, cell growth assay) PMID:34984977
- SPOM_SPNCRNA.1073 (ncRNA): SPNCRNA.1073+ (wild_type, Overexpression, cell growth assay) PMID:34984977
- SPOM_SPNCRNA.1130: SPNCRNA.1130+ (wild_type, Overexpression, cell growth assay) PMID:34984977
- SPOM_SPNCRNA.1361: SPNCRNA.1361+ (wild_type, Overexpression, cell growth assay) PMID:34984977
- SPOM_SPNCRNA.1443: SPNCRNA.1443+ (wild_type, Overexpression, cell growth assay) PMID:34984977
- SPOM_SPNCRNA.1501: SPNCRNA.1501(1098-2471) (partial_nucleotide_deletion, Overexpression, cell growth assay) PMID:34984977
- SPOM_SPNCRNA.1642: SPNCRNA.1642+ (wild_type, Overexpression, cell growth assay) PMID:34984977
- SPOM_SPNCRNA.1651: SPNCRNA.1651((-9)-95) (partial_nucleotide_deletion, Overexpression, cell growth assay) PMID:34984977
- SPOM_SPNCRNA.189: SPNCRNA.189delta (deletion, cell growth assay) PMID:34984977
- SPOM_SPNCRNA.242: SPNCRNA.242+ (wild_type, Overexpression, cell growth assay) PMID:34984977
- SPOM_SPNCRNA.30: SPNCRNA.30+ (wild_type, Overexpression, cell growth assay) PMID:34984977
- SPOM_SPNCRNA.377: SPNCRNA.377+ (wild_type, Overexpression, cell growth assay) PMID:34984977
- SPOM_SPNCRNA.388: SPNCRNA.388(75-1575) (partial_nucleotide_deletion, Overexpression, cell growth assay) PMID:34984977
- SPOM_SPNCRNA.400: SPNCRNA.400+ (wild_type, Overexpression, cell growth assay) PMID:34984977
- SPOM_SPNCRNA.401: SPNCRNA.401+ (wild_type, Overexpression, cell growth assay) PMID:34984977; SPNCRNA.401delta (deletion, cell growth assay) PMID:34984977
- SPOM_SPNCRNA.628: SPNCRNA.628(732-1573) (partial_nucleotide_deletion, Overexpression, cell growth assay) PMID:34984977
- SPOM_SPNCRNA.650 (ncRNA): SPNCRNA.650+ (wild_type, Overexpression, cell growth assay) PMID:34984977
- SPOM_SPNCRNA.808: SPNCRNA.808((-7)-150) (partial_nucleotide_deletion, Overexpression, cell growth assay) PMID:34984977; SPNCRNA.808+ (wild_type, Overexpression, cell growth assay) PMID:34984977
- SPOM_SPNCRNA.90: SPNCRNA.90+ (wild_type, Overexpression, cell growth assay) PMID:34984977
- SPOM_SPNCRNA.934: SPNCRNA.934+ (wild_type, Overexpression, cell growth assay) PMID:34984977
- SPOM_SPNCRNA.941: SPNCRNA.941(145-922) (partial_nucleotide_deletion, Overexpression, cell growth assay) PMID:34984977; SPNCRNA.236delta145-922 (partial_nucleotide_deletion, cell growth assay) PMID:34984977
- SPOM_SPNCRNA.965: SPNCRNA.965+ (wild_type, Overexpression, cell growth assay) PMID:34984977
- SPOM_SPNCRNA.974 (ncRNA): SPNCRNA.974delta (deletion, cell growth assay) PMID:34984977
- SPOM_SPNCRNA.989: SPNCRNA.989delta (deletion, cell growth assay) PMID:34984977
- srb11: srb11delta (deletion, cell growth assay) PMID:37787768
- sre2: sre2delta (deletion, cell growth assay) PMID:37787768
- srm1: srm1delta (deletion, cell growth assay) PMID:37787768
- ssn6: ssn6delta (deletion, cell growth assay) PMID:37787768
- stc1: stc1delta (deletion, cell growth assay) PMID:37787768
- sti1: sti1delta (deletion, cell growth assay) PMID:37787768
- sur2: sur2delta (deletion, cell growth assay) PMID:37787768
- svf1: svf1delta (deletion, cell growth assay) PMID:37787768
- swd22: swd22delta (deletion, cell growth assay) PMID:37787768
- syt22 (guanyl-nucleotide exchange factor): syt22delta (deletion, cell growth assay) PMID:37787768
- tea2: tea2delta (deletion, cell growth assay) PMID:37787768
- tip1: tip1delta (deletion, cell growth assay) PMID:37787768
- tom7: tom7delta (deletion, cell growth assay) PMID:37787768
- tpp1: tpp1delta (deletion, cell growth assay) PMID:37787768
- tsr401: tsr401delta (deletion, cell growth assay) PMID:37787768
- ubp14: ubp14delta (deletion, cell growth assay) PMID:37787768
- ubp16: ubp16delta (deletion, cell growth assay) PMID:37787768
- xpa1: xpa1delta (deletion, cell growth assay) PMID:37787768
- yox1: yox1delta (deletion, cell growth assay) PMID:37787768

Phenotype: resistance to sodium dodecyl sulfate
An increased chemical resistance phenotype observed in the vegetative growth phase of the life cycle in which cells grow in the presence of a higher concentration of sodium dodecyl sulfate (SDS) than normal.
Identifier: FYPO:0005266
Synonyms: resistance to sodium dodecyl sulfate during vegetative growth; resistance to sodium dodecyl sulphate; resistant to SDS; resistant to sodium dodecyl sulfate
Parent terms: is a increased resistance to chemical during vegetative growth
